Late-onset proximal muscle weakness
Homo sapiens, Human Phenotype Ontology gene annotations

Lack of strength of the proximal musculature occurring late in the clinical course.

Identifier: HP:0003694
Parent terms: is a Proximal muscle weakness

Genes with this phenotype in their diseases (7):
- KCNJ18 (potassium inwardly rectifying channel subfamily J member 18): Thyrotoxic periodic paralysis (ORPHA:79102, occasional)
- DES (desmin): myofibrillar myopathy 1 (OMIM:601419)
- KCNE3 (potassium voltage-gated channel subfamily E regulatory subunit 3): Hypokalemic periodic paralysis (ORPHA:681, occasional)
- CACNA1S (calcium voltage-gated channel subunit alpha1 S): Hypokalemic periodic paralysis (ORPHA:681, occasional); Thyrotoxic periodic paralysis (ORPHA:79102, occasional)
- GABRA3 (gamma-aminobutyric acid type A receptor subunit alpha3): Thyrotoxic periodic paralysis (ORPHA:79102, occasional)
- HNRNPA1 (heterogeneous nuclear ribonucleoprotein A1): distal myopathy 3 (OMIM:610099)
- SCN4A (sodium voltage-gated channel alpha subunit 4): Hypokalemic periodic paralysis (ORPHA:681, occasional)
